Organism: Sus scrofa
Source: Gene Ontology annotations
Aspect: biological process
Evidence codes: IBA biological aspect of ancestor; IEA electronic annotation

Genes annotated directly (1):
- SLC30A5 (solute carrier family 30 member 5): involved in, IBA; IEA

GO term: zinc ion import into Golgi lumen
The directed import of zinc(2+) from the cytosol across the Golgi membrane into the Golgi lumen.
Identifier: GO:1904257
Synonyms: cytosol to Golgi apparatus zinc transport; zinc II ion import across Golgi membrane; zinc ion import across Golgi membrane; zinc ion import into Golgi apparatus; zinc(2+) import across Golgi membrane
Parent terms: is a zinc ion import into organelle; is a cytosol to Golgi apparatus transport
